Organism: Homo sapiens
Source: SignatureDB (Staudt laboratory)

Genes (5):
BCL3, GLRX, GPR183, SLC2A5, SOCS3

Gene set: IL6 LY10 UP GROUP3
